Factor: JUNB (JunB proto-oncogene, AP-1 transcription factor subunit) (part 1 of 6)
Species: Homo sapiens
Database: GTRD 20.06
Method: at least one ChIP-seq meta-cluster of the factor in the promoter, -1000 to +100 bp from the transcription start site

Bound genes (17326):
LOC100421901 HNRNPDP2 SOX2-OT ATP2B4 NOL10 FKBPL GSKIP BEST1 ENSG00000233825 SRCAP ENSG00000279815 LINC00901 RCHY1 ANK2 CAMK1G MRPS18C DNAJB12 DPY19L2P2 TRMT112 ENSG00000272556 RNU6-144P ADCY7 SLC29A2 TMCC3 ZHX1
ITGA1 PSMD14-DT RNU6-75P BRF1 NUDT16L1 UGDH ENSG00000279093 TBC1D5 CNTRL TPK1 CDC50B MINDY2-DT GTPBP8 TASOR RNVU1-28 SORBS2 ENSG00000240695 DYSF MIR374A NIBAN3 DERA PTPN14 SYS1-DBNDD2 ALPP ZNF784
MXD4 CPA5 PSMB8 ENSG00000270316 GDE1 LINC01925 MMP11 ZNF688 HERPUD2 ENSG00000239569 PIN4 ENSG00000229647 MT-CO2 ST3GAL2 THAP6 MIER2 SLCO5A1 TNXB GRPEL1 WBP1 PIGS ENSG00000126861 ENSG00000256377 IPO11 MCM4
KRTAP4-6 LINC01483 RPL9P32 TENM4-AS1 SPAG9 FAM47E ATF6-DT MRGPRX4 LINC01029 YBX3 APP ENSG00000141979 SERPINF1 CMPK1 EXOSC5 ZNF652 TRIM44 RNU2-63P RUNX1T1 RAB4A ENSG00000259404 MRPS7 NAPSB LRRK1 PIGO
KHDRBS1 LINC01089 LOC646012 SDHB TAB2 TRMT11 AC127024.2 GGPS1 ADSS2 RN7SL303P RAF1 SH3TC1 UVSSA ZC3H10 TTF2 CCDC12 RABAC1 MOB1A TRIM58 COX7C AKT2 C20orf204 CNGB1 MIR3681HG ENSG00000271711
SAMSN1 PPDPF CUL3 ENSG00000257062 TBCC LOC101929470 RAB14 OSCP1 RECQL PAX8-AS1 LINC02287 LIAT1 NPM1P25 CREB3L2 DDX50 AC032011.1 CNOT1 VWA7 CCDC30 ENSG00000267658 SYNGR4 RTEL1 ENSG00000279886 LINC02028 AC016405.2
SLC28A2-AS1 PLCB2 RUSC1 PAG1 SLCO5A1-AS1 UBA6-DT AC092070.1 PARLP2 IL2RA STEAP1 TRAPPC6A PDZD2 AK2 ZNF391 AC015911.2 CPA4 LOC390332 ACSS2 MATCAP2 BTC HSD17B1 ENSG00000236591 BRWD3 CSF3R SETDB2
FCHSD2 FARP1 TRAF3IP3 ENSG00000236068 Z82244.2 AL353771.1 ENSG00000228328 STC1 IFNAR2-IL10RB IAPP ENSG00000146147 CEACAM16-AS1 AL050403.2 SHBG TCF3 CUL1 MYO1B SHANK2 PNP TMEM181 LARP7 ENSG00000280987 AC004771.4 LMNB1 SH3KBP1
ENSG00000260101 TUBB4B SCAI HAGLR PAPOLA DUSP16 BAX PSMB5 ENSG00000215878 ENSG00000182531 PANK3 ULK1 DLX1 OTUD7B CC2D1B RNA5SP44 FOXN3 DCLRE1C DMXL2 GIPR TMEM82 KANTR RRP15 ASB5 CASP9
LRRC52-AS1 RNU6-481P LOC105369187 SMAD1 SLC3A2 AHSA2P OSBP2 TRBJ2-2 RN7SL173P HAUS5 AC005042.2 LSM1 ITPKB LCP2 SCARB2 PSMD12 ENSG00000259522 TMEM95 CD99P1 RAB11FIP2 RNY1P10 MIR4482 PRORP PLEKHA1 NDUFB9
WDR44 FAM107B ATL1 NVL EFNA5 CPXM1 LINC-PINT KRTAP1-5 SNX27 UQCRBP2 USP42 DOCK9 ACTL6B MCTP1 CDC14A ENSG00000254363 ENSG00000267059 ENSG00000276678 NUCLEOLIN ENSG00000235871 ODAD3 VPS72 ZDHHC6 AGPS-DT MAP3K21
CHI3L1 ENSG00000275254 LBX2-AS1 IRF4 AC108136.1 ADAM19 ZFP57 FAM131A BTNL8 ZNHIT6 TUBB2B RNU6-169P LOC124900217 ENSG00000280129 MUC12-AS1 ENSG00000236677 NDUFAF4 ENSG00000249332 TTBK2 RDH13 MIR4766 SENP2 ENSG00000273812 AL357033.3 DIPK2A
ZNF215 GALNT8 ZNF552 PLXNA3 DRD1 CAMKMT COASY ENSG00000282840 ADGRV1 ENSG00000224361 ENSG00000256566 DBP PPAN-P2RY11 TMEM100 ENSG00000257336 CDC42SE1 RNU6-840P ENSG00000271980 LINC01010 AL139288.1 NOP16 AC023906.3 AC092112.1 OAZ3 AL031665.2
VWDE GDF15 ECM1 ACSL4 ZNF182 SRF REEP6 MSMP MIR502 MAST3 MIR3684 SCPEP1 RPSAP53 DNASE1L1 AC020905.1 LINC02889 MIR4540 TMEM250 TSC22D4 RN7SKP114 AP000424.2 MPG NSD2 AL136361.1 MIR3189
OR9G1 CD99L2 POP1 ICAM1 SLC39A6 AC008738.2 TUBB8 CD69 ENSG00000272896 CNST M1AP SPATA6 XYLT1 EMG1 RAB40C USP47 C4orf51 DYM ZMYM5 AC110769.2 OTUD6B-AS1 SNIP1 CEP131 RN7SL684P ZFP90
HOXB9 CLDN12 TSNAX-DT NRDE2 HSD17B4 PGK1 OR10X1 FADS2 FAM91A1 EMSY AP2B1 PPARG ATP8B4 H2BC10 MARCHF6-DT GOLGB1 ENSG00000244879 ZNF277 FOCAD MIR4522 TRPM1 NSMCE1-DT LIPH WDFY3 NEMP2-DT
CNGA1 BKGD ENSG00000266373 NID2 ENSG00000279126 SF3A3 DHX35 ENSG00000281527 RNU7-60P SP110 AC104653.2 MRPL46 ENSG00000232486 MESD RCE1 TRAPPC13 AC051649.1 TSSK6 MFSD8 RNA5SP115 ENSG00000235813 ANKRD44-AS1 INPP5B TTC14 ENSG00000256552
AC008406.3 RN7SL174P CHPF AL031733.2 SLC9A3P2 SLC66A2 DRAM2 ENSG00000278382 AL365273.1 ENSG00000163156 RFXANK ZKSCAN7P1 PDSS2 ZAP70 SNX10 LOC100128548 TNPO1 PHF1 HOXB8 ACTR3B PRKAR1B-AS1 COPG1 TADA3 AC010463.3 LINC02159
CCDC106 ENSG00000237054 AL590787.1 LOC124900229 LPIN1 PWWP2A SDAD1P1 SMYD3 ENSG00000279283 ENSG00000236847 ENSG00000196085 ENSG00000283367 RNY4P9 AC092067.1 STEAP2-AS1 ZNF175 CTSA AC005759.1 TRIM39 ENSG00000279590 HBP1 SPAG16 ALG12 IMP4 RTF2
RICTOR GNG4 B3GNT5 CD109 CTNNA1-AS1 ENSG00000231648 TINF2 TRABD-AS1 AC233976.1 CYRIB ENSG00000272894 SLAMF7 ENSG00000280440 AC008914.1 NPDC1 GHDC CYLD-AS1 TOMM40L ENSG00000248587 SLC37A3 AC010976.1 PDCL3 SLC45A4 CEP126 S100A13
U91324.1 VAV3 ZNF93 RNU6-1301P GPHRB ANKRD34A ENSG00000255568 FCMR ENSG00000273537 DIS3L2 TSPYL2 ENSG00000280744 KMT2C MECR RNU6-1149P ROCK1P1 MIR4503 ENSG00000268750 KRTAP4-9 Z93930.2 NUDT1 HOXA1 ZNF136 CADPS2 TMEM179B
H2BC11 SNORA73A FLNB RPL36AP38 ENSG00000226472 MRPS14 EEF1A2 GOLM2 TBC1D22B ANKRD28 CD28 ELL3 MGAT5B ENSG00000250654 ENSG00000164393 ENSG00000253173 ITPR2 RAP1A USP45 CREB5 FASTKD4 RPA3 PADI4 AP000692.2 LINC01884
NKAPD1 AC073964.1 ENSG00000227110 TMEM38A PCNP ZNF407 LCN2 DDTP1 SCARNA20 RMND5A SERHL2 DR1 SEC62 CHAF1B CCDC9B ALDH1A2 TMEM14B-DT LSP1 VTRNA1-3 ENSG00000256385 AC084809.1 CYP46A1 HMGXB4 ADAMTSL5 CEP70
LINC02014 RNU6-702P ENSG00000278513 RSPH3 NAP1L1 AC243965.2 MIS12 DLG2 KIAA0513 NEK5 NOCT PIAS3 WASL UGT2A2 C21orf91 ENSG00000279699 ARRDC1-AS1 IYD RXRB AC007383.3 RIPOR2 ADARB2 RSBN1L NUP43 YPEL1
RPL4 ANKRD62 KIAA0319L MRPL3 RPL8 ENSG00000271538 ENSG00000230852 AC009403.2 CRYGN ASPHD2 RNF130 CLPB LINC02846 ECT2 ENSG00000236208 TOGARAM1 ENSG00000279320 AC137630.3 ATP5PF FOXRED1 RO60 CRKL DGAT2 AP3M2 MPDU1-AS1
CHCHD4 TBC1D2 RHBDD3 RPL5 NEU1 AC091564.6 ENSG00000266969 HAGH MRPL50 TIGD7 CLDN15 ENSG00000244265 PTPRZ1 KIAA1191P1 OSBPL7 OFD1 PFDN6 ENSG00000267199 SDF2 C2CD2L OGDHL FSTL3 ENSG00000242267 SCML1 MIR196A1
PRKCQ-AS1 VPS52 SSH1 SACK1G AL354892.1 GK5 DHCR7 SLC35G2 RPS20P25 HEMK1 ENSG00000256632 ARHGAP1 BMS1P4 ZBTB41 TRIM26 CLIC1 NUP62 HAPSTR1 HTRA2 ALDH6A1 LINC02798 SMIM14 ENSG00000237301 TAOK2 BAIAP2L1
AC127002.2 ENSG00000238344 MIR3646 MTND4P24 RPL30 XPO6 AP3B1 ZBTB43 LRPAP1 AC027449.1 AP4B1 FAM24B ENSG00000258793 UTRN LSM8 NGRN NLGN1-AS1 RN7SL293P CCT2 LYPLAL1 DIAPH1-AS1 RPL6 ENSG00000230212 GNPDA1 UBR1
AHCY MIR22HG SLC19A2 PLAAT2 SLC22A2 COPB1 AC010424.3 SNORA70G AL121790.2 VIPR1 ENSG00000229862 CIMAP1D AC245014.1 PPP6R1 AL355310.1 COBLL1 PERP AC009522.1 PDZD9 PPID TXNL1 COL4A6 TCF7 CCAT2 LIN54
CHMP1A OSGEP MED6 ENSG00000279584 CTNNA2 LOC105371508 DUSP21 ERGIC3 RPS3P2 GRIK4 AF121898.1 OR2L3 NAT10 RXFP1 SNCAIP-AS3 ENSG00000282836 RABGAP1L-DT CUEDC1 PKP3 AC012291.2 SPG11 SAA2-SAA4 SSU72-AS1 AC083900.1 LOC124906140
CHRNE NDFIP2 GZMK AC007527.2 LMTK1 PDIA6 SCAP ZNF487 ENSG00000230310 AL451047.1 ENSG00000233933 ENSG00000233333 DLGAP1 VPS13B SBDS GTF2F1 LRRC58 AKAP8 RPL5P24 OSGIN1 ZBTB10 NOS1 RETREG1 ENPP4 SMC5
CDK5RAP1 CORO7 SLC37A2 TGFBI EOLA1-DT DNAI4 DNAJC16 UNC5CL AC097639.1 SPPL3 CENATAC XKR8 ENSG00000223797 PSD3-AS1 AL513412.1 DHX8 RNPS1 FUZ PCED1A CRACR2B GCNT1 SARNP SNORA24B MICOS13 SIRAL2
ANKRD12 RPS10 AC111170.1 PPHLN1 TAPBPL RYR3 ITGA4 AC093484.2 RGMB-AS1 PTP4A2 AC092720.1 PLEKHM1P1 DCST2 ENSG00000277981 SNORD93 BAALC RNA5SP85 COXFA4P4 DNM3 TRIB2 CCT3 KIFC3 ENSG00000280285 NIPSNAP2 AC092140.1
AL121906.1 ENSG00000273217 COL6A1 LINC01363 OPA3 AC019254.1 SERTAD1 ANAPC2 SMIM36 RPL35AP14 RPS6 ENSG00000251317 FAM199X PLET1 RING1 PPIP5K2 LRP2BP LINC02482 SPSB3 RNF169 TXNL4B TBC1D25 PIP5K1C ALDH3B1 ENSG00000271949
WRN ENSG00000280217 ESRP2 GIN1 ENSG00000243721 PABIR1 LOC102723701 PGM3 ILK TRIM16L RNF149 AL161785.2 CFAP43 AP2S1 YARS1 ARNT2 TMEM67 TP53I13 AKAP11 FAXDC2 SIDT1 SAMD4B H2BC13 RNU6-528P ENSG00000231533
LINC01758 TCF12 PER3 RPL23AP81 IQCH-AS1 MROH8 AC090617.3 S100A10 PRRG2 RALGPS1 ENSG00000280265 MED13 TRAF4 LOC105375924 LOC105369908 EEF1AKMT1 HIRA AP000915.2 RPS6KA5 ARRB2 RPP38 BCL3 ENSG00000219993 RNU6-237P AL121944.1
ENSG00000280050 SPHAR RN7SL230P CLDND1 ATP8B3 CACUL1 ENSG00000258503 DBNDD2 ENSG00000267591 RNY3 GLT8D1 ENSG00000278980 ENSG00000232909 SIDT2 TTC23L-AS1 DOCK11 LINC00592 PDXDC2P UBA5 AL390760.1 MYH9-DT ZNF771 RXFP4 SNORD114-31 ENSG00000212978
KIAA0040 SCAPER KRT78 LOC105373496 ENSG00000215154 VAC14 HCAR3 TRIM35 MBTPS2 ENSG00000168129 DET1 ENSG00000270761 TOX2 AC119800.1 CFAP298-TCP10L ULK4 ENSG00000237601 LINC02391 CSRP1-AS1 PRKAR2A NCOR1 JAML KRR1 PUS7L TWF2-DT
BCRP2 MAP3K7CL ENSG00000228169 PON2 TMEM185B ZBED4 ENSG00000230647 ENSG00000260430 ENSG00000279114 TRIM4 STK11 GHRL PLA1A ENSG00000236008 FBXO6 PCOLCE CTNNA1 PI3 EMC1-AS1 BARHL1 LOC613206 ESRRB CFAP221 AC000035.1 RNU6-178P
ENSG00000279609 ARL2BP SON C12orf42 ELF4 HOTAIRM1 SPATA33 PREX1 GSTO2 RPS27A WDR75 MYORG ENSG00000223745 SHOC1 FAM114A2 ENSG00000228903 AC090607.5 LOC124902847 TREM1 ENSG00000243024 ENSG00000252824 CHCHD3 ENSG00000228420 MAP2K6 PROM2
DDX17 LOC124903099 DDX31 MRPS10 MBLAC1 RNF20 ENSG00000237331 ABCA8 ATP2B1 PACS2 TMEM126B LYN MIR548H1 PCDH7 ITGAE MIR4295 IRAK4 LOC100505782 BDH1 AC079171.1 ENSG00000271335 PRP4K AC011337.1 AIMP1 ATG101
CIAO2B MPRIP OSGEPL1 CEBPZOS PANX2 ENSG00000271002 NFKB1 MIR6815 ST7L MAPK7 AC002384.1 PSAP ZNF263 MLST8 PHPT1 ENSG00000267786 SCAMP4 PRDM2 RBPMS-AS1 LEF1-AS1 ENSG00000275461 IL18RAP ARL2-SNX15 GATAD2B PCNAP4
DPH5 GUSBP11 DDX42 AC013546.1 ZNF800 CKAP2-DT COMMD7 SEC14L1 CREBBP AL161785.3 ZC3HAV1L NOTCH1 ACTR8 UGT2B10 ENSG00000270781 SNHG33 PUF60 LASP1 ZBTB48 FKBP8 ENSG00000281938 SLC43A3 ENSG00000280240 SEM1 EPS8
LOC107986178 PEX19 ENSG00000225513 WDR41 AC109462.1 KRT6A ENSG00000263873 CASK CAB39 ENSG00000253677 TRIP11 RPL31P24 ENSG00000243243 SPAG7 ENSG00000233547 GALNT15 CCL15 IL1A AC109347.2 SIAH1 GTF3C6 RAD54B GPR162 SSBP1 LOC124904669
PAXIP1 ZNF286A PPP1CB SMARCAL1 AL021026.1 SRI RNU6-591P RASGRP1 RBP4 AC124861.1 ENSG00000273541 ENSG00000213060 MANBA LCN15 ENSG00000235522 CGB1 CERS2 TPD52L2 TPRXL SCARF1 AL365295.1 PAQR5 GFOD1 ENSG00000275645 SMNDC1
APRT FIBP FAH ENSG00000279243 ENSG00000236021 SLC25A48 KCTD9 SYNDIG1 TAP1 LOC100128993 AFDN PAXBP1-AS1 ABHD16A GRAMD2B HSPA1B CFAP53 LRRC28 AL158847.1 TWNK CRLF3 HRH2 ZNF638 SLC39A14 CWF19L1 UCHL3
ATP6V1B2 AC010319.3 AC099550.1 ZNF66 LINC00687 PCF11 NDUFA10 SNX25P1 TNFRSF25 ZCWPW2 CLEC2B POLR2C STAM RBM33 TMEM150B NSMCE3 PCDHGB7 AC092953.2 PSPC1 AC009133.4 LOC105372738 GPATCH3 TGFBRAP1 ENSG00000228917 LINC02392
EGR2 LGALS1 SAXO6 PLCL1 VIRMA-DT KPNA7 LIPT2 LINC00921 MIR942 RPS19BP1 AMN1-AS1 CREB3 ZNF767P TOP3B BAZ1A-AS1 MCL1 TMEM59 PARVB ENSG00000227634 AC068700.1 AC118555.1 WNT1 TRAPPC4 GALNT5 LOC100506235
VPS29 AP003438.1 AL807757.2 CYP51A1-AS1 ZBTB40 RPL23 SLC10A3 ZNF586 VILL GFAP SCGB2A2 LINC00973 BLMH ACBD3 POC1B-GALNT4 PTPN22 C9orf72 ZBTB3 RNU6-450P IL10RA ALG14 ZNF740 RPS4X TNS1 SDCBP
PGRMC2 GCAT GKAP1 UEVLD MRO RNF139-DT AC104791.1 LY96 ZNF337 PGAP1 MADD AC096558.2 EOLA2-DT PYM1 ENSG00000204709 LINC01426 NSD3 LINC00160 SCUBE2 PRKDC ENSG00000229068 TACSTD2 DHCR7-DT CYB5B MIR4453HG
CLDN14-AS1 BBX AC011455.1 ENSG00000263293 LOH12CR2 HEATR5B CLEC7A ITGA9 IDS LMAN2L NEK9 ENSG00000261423 SFXN1 UBXN2B STMP1 MAPKBP1 SDK1 ARHGEF28 TMPRSS7 LINC02951 GALK1 SCN4B ENSG00000263963 PIP4K2C NOD2
OGT TIMM9 ANKRD36C KLHL8 PHLDA2 PACSIN2 CMBL TAF3 LOC389602 NLE1 S100P ENSG00000213033 ENSG00000237193 TMEM204 LOC100130612 CHP1 MKRN1 CKMT2 ZNF79 NFAT5 CCDC7 SPDL1 ENSG00000278993 C9orf43 WDR5B
LCE1E ENSG00000214826 HUWE1 BLOC1S6 IFI35 AHCYL2 APBA3 AC084036.1 ENSG00000232208 AC133644.2 NIPAL2 PDE4A ACTR1B ENSG00000229349 PSD4 SUGT1P4-STRA6LP TSC22D3 ENSG00000225746 FBXO34-AS1 ZNF718 CRIPT PDE6A ARFRP1 EXOC1 ATOSA
KLRC2 ODC1 CPB2-AS1 ENSG00000282206 EIF1AY PRSS27 LOXL3 TBC1D1 BTN3A1 ENSG00000263917 ENSG00000232504 PRIMPOL SHC1 ENSG00000232874 RNU6-1327P SAMTOR RNA5SP493 MAPK3 DMRT2 LOC107986453 AC104187.1 ENSG00000268279 BAG1 AL139280.1 SPG21
ETFDH PAWR SCARNA16 CDC25B HACD4 CALHM5 MIR154 ENSG00000253633 ST6GAL2 ZSWIM3 PIN1-DT GSDMC ADAM28 DENND6A ISY1 NGDN AC008738.1 EIF1B MTERF2 LAMTOR2 CREBZF YTHDC1 GLUL STX16-NPEPL1 CYP4B1
SNX15 ZNF251 CFAP57 AC110285.5 ENSG00000206549 BCCIP THAP1 CCDC57 DCK SLC25A44 WASHC3 ENSG00000230521 AC135048.3 SPATA12 ILF3 CD37 ENSG00000262539 ENSG00000272205 TRBJ2-2P ANXA4 ENSG00000273179 PKIB EPN1 TFCP2 MTAP
SCN2A METTL5 PLSCR1 TFG AGBL3 ENSG00000181227 LINC02380 RBM11 AQP8 CASP3 ENSG00000227248 ZNF417 COMMD8 LOC100288637 AGAP3 SCIN THSD7A PXN-AS1 THOP1 PURB DHRS12 GLP2R LRRC34 EIF4G1 E2F1
ENSG00000279599 C16orf95 MCTS1 ANAPC10 B4GALT5 RIIAD1 DHX57 AL032821.1 TVP23A EFCAB13 PCSK9 AL162258.2 ENSG00000264300 KBTBD6-DT QSOX1 CLDN2 ZNF629 ENSG00000241641 ACADVL RPL32P3 LINC02518 CNOT10 ALKBH3 MIR4505 LOC105377155
ENSG00000273184 RBM20 ENSG00000213032 MAPK8 TRAV13-1 COX7B C8orf74 RDM1P5 MPP1 MAPK6-DT CHD9 ABTB2 ZMYM1 AGPAT4 PARP10 ENSG00000233098 AL162231.2 LYSMD4 GABRR1 AC007950.2 NDUFV2-AS1 TRIP6 ENSG00000229666 NR3C1 BRF2
FUT2 SNRNP25 CYBA ENSG00000243961 ENSG00000247324 ENSG00000236187 PPT2 ATG13 SPX PTPN21 SIRPG GNAT1 ATRX TET2 XRCC4 ZNF213-AS1 BTG4 ZC3H11A MIR6737 COQ6 CCDC82 CERK MNT ZNF397 TM9SF2
KHSRP ZC3H12C UGT2A3P7 LIFR MPI PINX1 AL359682.1 FAM219B RPL14 ENSG00000279650 VCPIP1 RNU6-784P TSPAN17 LINC00471 AMBRA1 ENSG00000253852 PTBP2 CAGE1 ENSG00000280032 LPP PYROXD2 LRIF1 RNF144B JAK1 ENSG00000235280
BRIX1 IDO1 PRH1-PRR4 ENSG00000226949 TRAJ7 AC007881.2 PHF3 SSMEM1 ENSG00000228430 MASP1 TUBAL3 ENSG00000231294 ZNF706 LOC101927253 TTC1 ENSG00000179082 ARNT ACHE MDH1 RNU6ATAC32P ENSG00000230284 TMTC1 ENSG00000278863 DLAT CAPN15
AP000944.1 D2HGDH PLXNA4 RASSF9 RN7SKP235 ENSG00000275033 AL136298.1 MAP3K9-DT LRRC41 LOC124902108 RCL1 LAMC1 LINC01970 AC135178.4 AC090922.1 CXorf65 MIR1915 KRTAP10-4 ENSG00000235050 CCN2 LINC01503 COPS7A ZNF546 RBM7 DEFB124
DNAJB1 MIR3945HG TRBC2 RNF6 NUP210L ASIC5 RNU6-1115P TLN1 UBA1 PIGC UBE2M DSTYK LY6K ANLN MIRLET7A1 ENSG00000258754 WTAPP1 NCF4-AS1 RPS15 GABPA RNU5F-7P KCNC3 SFXN5 CACNG5 SOCS5
ENSG00000275294 NLRP3 AC126178.1 AL160291.1 RAB11B-AS1 LINC01805 CST9LP2 ZNF253 LARGE1 LTN1 SRPX2 SNTB2 IFT140 KMT5C GINS4 TIRAP-AS1 ABCA17P NBN RN7SL121P USP12 TFEB SPACA5 COMT SUB1 ENSG00000282278
AC127522.1 NDFIP2-AS1 DMP1-AS1 TAF1A-AS1 ENSG00000142539 CITED4 RIGI HMGCL RPL9 ZC3H8 RNU1-108P ACAD9 TXNDC9 PLBD1 DEK CRAT NHP2 EGFL7 ZMYND8 ETV4 TEX41 CD59 TRMT5 LINC01549 ABCA1
ZNF776 MAEA FAM114A1 PAPLN MIR107 FMR1-AS1 NDST3 ZNF280C ENSG00000266501 RSL24D1 PTK6 RCN1 LGALS9 RNA5SP298 RNY3P11 ALK LINC01291 CHURC1 AL807752.2 PPCDC SAXO2 CSTPP1 U2SURP PACC1 SNRPA1
GPATCH11 ENSG00000269054 LAMTOR3 YAP1-DT NCK1 ZNF224 TACC3 ABCB8 KLHDC2 HDAC9 CCDC77 ENSG00000248092 TMEM167B-DT INIP PDGFB PRSS36 EMC6 MAN1B1-DT LTBP1 PITPNB SLC1A1 UBE2G1 CASD1 HSPBAP1 LRRC42
ENSG00000100101 MAD2L1BP TMIGD1 GLB1 ENSG00000248840 ARB2A RPL23AP79 ENSG00000261604 R3HDML SPTSSB RN7SKP175 FOSL2-AS1 MX2 NFKBIL1 HEXIM2 EMG1-1 MRPL21 FAM185A RBM39 FAM228B EID1 RNPC3-DT PHF19 RPGRIP1 AC004803.1
WIPI1 EGF AC013652.2 LINC02424 TNIP1 CCNH GABPB2 DOK4 YWHAE UBAC2-AS1 RNU6-531P NDUFB7 AL353581.1 SPATA2L EIF3B PELI3 PHACTR4 SELL IL32 BRI3BP ENSG00000280362 SYNCRIP RPL39 CENPE ST6GALNAC2
ENSG00000257624 VEGFD TMEM101 ENSG00000269755 AC079447.1 PRPSAP1 MRPS35 CCDC125 LOC124900212 LINC01255 MMP13 ZNF622 IGHV1-45 FERMT3 NOL7 ENSG00000255513 AL078581.4 PHYH ANAPC16 KDSR C5orf63 MBOAT7 YWHAQ LOC124904613 AP2A1
ENSG00000250725 ENSG00000253823 UGCG PTK2 LRCH4 LDLRAP1 ENSG00000250362 NECTIN2P1 MLLT6 RN7SL169P HSPB2-C11orf52 ANKRD6 NKG7 ENSG00000245910 ENSG00000282870 TMEM140 BRAF LOC124903523 FECH ENSG00000258623 MIR4471 ENSG00000272523 ENSG00000261349 CORO6 TUBG2
POU2F2 ENSG00000260828 PSMG1 USP7 DNAJC2 ENSG00000253320 BHMT PDCD6 UGP2 TGFB3 ARF6 ENSG00000183514 LOC105372165 ZNF891 UHMK1 EVI2B MIR155HG MASTL CTHRC1 DDI2 TSPAN15 LOC124907725 PIERCE2 CNOT12 FMN2
ENSG00000251301 L3MBTL2 LINC02747 SPTLC2 ZSCAN16-AS1 LOC124903256 RYK FMNL3 ENSG00000274855 DSC2 LAMTOR1 PCK1 KCNQ1OT1 ENSG00000254607 ENSG00000220804 FER AC007950.1 ABCA11P ANKMY1 ENSG00000256540 SLC6A6 MMUT AC007879.2 FAM86EP LOC105378305
MIR4484 MAP3K4 RNU6-107P LCORL LYRM2 ENSG00000255968 MT-TL2 PANK4 NLRP10 ZNF286B RNU6-209P CRELD2 SPART SLC25A1 ENSG00000226133 SUGCT AC022916.1 ENSG00000151327 LOC101927018 EIF4A3 SELENOOLP SCYL2 CCDC117 GEMIN2 MIR298
ETV6 PHB1 CSDE1 ENSG00000277583 ZNHIT3 MIR4677 ENSG00000259205 AC068189.1 RNU6-351P RPS2P1 CASP4 ABLIM3 ZNF337-AS1 ENSG00000272384 RUBCN ENSG00000188002 GGA3 GP6 LTB4R PSMG2 KGD4 ENSG00000247844 ENSG00000133961 MIGA2 DONSON
ENSG00000255556 ZNF394 NTRK3 NUP205 GADD45GIP1 STPG2-AS1 RCC1 NEK4 TMEM167B ENSG00000254483 KLHDC1 ABHD12 MRPL18 CPNE1 HMOX2 HOMER3 SPATC1L CAPN1-AS1 LOC124901995 RNU7-55P SCNN1A USP31 CCDC194 ATG10 CLTB
TTBK1 SEL1L3 LSM2 EIF6 ENSG00000224031 CUEDC2 TM9SF3 ASH1L HNRNPM GTSE1 KRT8 SNORD63B WIPF2 AC012358.3 ENSG00000253125 MEGF8 DOCK4 SNHG17 SNORD114-5 ENSG00000254305 AL049780.2 SUGP1 ASH2L LINC00479 HPS3
PGAM1 RAB27A SRPRB ENSG00000219986 KAZALD1 ENSG00000280003 AC012557.2 ENSG00000228481 RNU6-224P H2AC15 ENSG00000278388 SNORD114-23 VCAM1 DNM1 AC087239.1 ZFYVE1 PSMA3 BTBD7 MIR6090 TAF13 RMP64 USP15 SUPT20H ZNF75D INSIG1
UBE2Q1-AS1 H2AZ2-DT AC073314.1 ENSG00000272446 MPHOSPH9 USP38-DT AC005253.1 TSPAN19 CLECL1P TFB2M TIGD2 ENSG00000169084 TP63 FDCSP EFCAB6 GPCPD1 LINC02941 ADH5 DDX46 SERTAD3 MASCRNA HNRNPD SRCAP-AS1 HKDC1 FRMD4B
AL021707.8 GSTM3 SNX30-DT MT-TN SLC12A2-DT ZFX-AS1 RPL7 ENSG00000267228 ADGRF4 BX323046.1 TFB1M NUTF2 RTKN LINC00426 RFX5-AS1 DNAAF5 LOC100287148 AOAH FBXW9 RNPEPL1 UGGT1 PPP1R14B-AS1 LOC124905119 AL033528.2 ENSG00000180385
CBX5 AC103591.3 IGSF9 BNIP3P23 DHRS3 LINC02985 ENO1P3 CLIP4 TDRKH-AS1 TTC8 KRTAP5-AS1 PRRT1B ENSG00000203709 PLEKHH3 ARL2 PMPCB SLC25A4 CCDC124 KIF27 SLCO4A1 SEPTIN7P1 PSG8-AS1 ENSG00000234174 CCNJL KIF21A
SNHG8 AC015726.1 LOC100420347 ENSG00000270356 AL512380.2 CASC2 DEPDC4 SLCO2B1 CXCR3 STIM2-AS1 RANBP17 CCDC159 SNX2 AC073578.2 ENDOU RPL7L1 LAD1 ACSL1 ENSG00000162699 CCDC22 RNU7-79P ENSG00000266296 IFT38 RNU11-5P DBIL5P
RPL41 TAFAZZIN MIR7973-1 ENSG00000257763 SUMF2 RPL27 LINC01933 ENSG00000227540 PLD3 PWWP3A ST7-AS1 BRD1 ACAP3 SNUPN NDUFS7 LCT-AS1 ATP6V0D2 EIF3D ATP6AP1-DT EHD4 NAPRT ENSG00000213026 MRLN NKTR ITGA5
ENSG00000236478 IRF2BPL LIG4 SLC12A2 GCC2 RNF207 FRRS1L CLK4 MARVELD2 FPR1 MIRLET7F1 UBE2F FOXK2 ENSG00000261471 RPL18A AC025576.2 KIF13A MGAT4B CD93 OAZ1 HEBP1 RNU1-119P MIR4727 KRTAP4-8 ZGLP1
KDM3B STX8 NIT1 TSN CFAP144P1 LOC124904522 LNCMB1 HEATR6 UQCC6 LPAR5 KBTBD7 ENSG00000280399 ST8SIA1 ENSG00000258017 FRY YTHDF2 ENSG00000278400 LOC124904411 IFI44 WDR82 POLR2E TNF GRB7 ENSG00000283221 CSF3
FTCDNL1 DAB2 CDV3 SETD9 HAVCR1 METTL21A MRPL4 SPAG5 SLC26A8 AL121578.3 TRAJ11 IL1RN ST3GAL5 NRF1 GRIPAP1 FOXP1 COA7 CCDC71L AL391069.3 BRPF1 RNA5SP499 EML6 KC877392.1 PHF20 AC109471.1
RAB11FIP4 ZC3HC1 SWT1 SDF4 MAPK1 CEP295 CFHR4 SNRPB AC004908.2 TRIM37 AC135279.4 TIMM17A LMBRD1 BCR CDKAL1 MTMR2 SMPD1 NEBL FAM193A ZNF684 FAM3C NLRP6 ZNF653 WSCD2 SRSF11
SLC16A5 ELF2 RINT1 ENSG00000249786 SRSF6 TATDN2 SUCLG1 ENSG00000253666 RHEX SUPT16H AL160408.4 EED POLM ENSG00000255400 RNU6-570P DYNC2H1 RALGAPA1 TMED10 MIR8063 ENSG00000218748 P2RX1 PALM2 TMEM161A PTPN18 ZNF569
FBXL6 RPL29 SHROOM2 DDX23 PDCD6IPP2 ENSG00000273129 GLMN AC024651.2 ST3GAL6 AC009720.1 GLE1 ENSG00000227028 FGB DCAF8-DT SACK1D HLA-DMA RN7SL466P PLAT ESM1 SSUH2 TNIK CEP170 ST7-OT4 TMCC1 RNU6ATAC21P
CAPN2 ENSG00000229345 TIMM44 LGALSL OXLD1 P4HB BICDL2 DCDC1 AC068790.2 ENSG00000280828 ENSG00000261220 KLHL20 AGAP1 NEK6 PTOV1 SLC25A5-AS1 KDM4B CNOT4 ELOA AC005540.1 RAB10 ENSG00000279620 AC017104.1 IL20RB LINC02532
ASB18 RFC4 MIR3180-4 CEP128 SULT1E1 TRIM31 NFX1 NINJ2-AS1 AL031773.1 RRN3P1 PPP1R14B EML2 ENSG00000253120 SLC2A9 ADAP2 MBOAT1 MET ATG9A RPL22 PGAM1P5 SDHAF3 KLF16 TMPRSS11BNL PRAME-AS AC021979.2
STK36 AC025918.1 IFT54 ATRAID AL353651.1 AC013403.2 MIR4271 COPA MUTYH RGS2 MRPS15 PEAK1 NRDC AL662844.4 AC093677.2 ZNF444 FAM184A ENSG00000213016 ENSG00000225880 C18orf54 ATP6V0D1-DT ENSG00000238287 KLF2-DT PHC3 UBLCP1
CSNK1G2 MRPL44 ATP5PB SLC1A3 DAXX CDKN2D USO1 MIR223HG RBMS3-AS3 MAP3K9 AHNAK RN7SKP11 LOC124904986 CZIB-DT H3-3A AC005972.3 TRDD3 GBE1 TMEM154 POLR2K DEF8 PAF1 PMS1 CHURC1-FNTB RABEP2
RDH10 BBC3 C6orf15 FASN PTPA CTLA4 ZNF395 PPP1R7 KCNQ1 ADCY9 NR1H3 VTRNA1-1 C8orf33 ENSG00000260274 ENSG00000196295 PIGP RNF182 ZNF778 BTBD19 NHERF1 RFX3 EXTL2 C1orf226 LINC02098 PCBP3
ENSG00000260219 HSPA9 RNU6-363P MAD2L2 DAZAP2 ACP1 TM7SF3 GPRC5D-AS1 DGAT1 AC010271.2 GPER1 PIK3R5-DT CHUK ENSG00000235746 ENAH BICD2 TTLL4 TMEM53 CBY1 LDB2 PRR19 ENSG00000235200 DLGAP5 TGFA RNU6-842P
ZER1 AL035701.1 PIGG LAMA1 ENSG00000263307 GBF1 RAB3GAP2 RMP24 RNF41 AC010205.1 SECISBP2 ENSG00000177337 TSLIG1 IFNG PEAR1 VAV3-AS1 LINC02002 ENSG00000223841 PCMT1 PSMD5 WSCD1 RPPH1 SPRR1B AC025580.3 MZT2A
HEATR5A AC018926.2 QDPR AC011468.5 ENSG00000277782 PPP6R2 ENSG00000257839 ENSG00000279022 DNAH14 ATP5MG AC004917.1 SYMPK LYRM1 PPP1R15A ENSG00000260352 RNU4-88P MRPL34 ROMO1 ENSG00000227702 SETX DHX38 ZNF436 MIR375 OSTF1 AC093512.1
CD160 RN7SL4P ENSG00000216621 MAPK10-AS1 ENSG00000254719 TBKBP1 GATAD2A ZC3H11B DCAF5 HSPE1 SART1 NOAZFP ENSG00000267268 ENSG00000227486 AC092944.1 VMP1 SDR16C5 VKORC1 LINC02105 RNU6-1013P GASK1B-AS1 SACK1F LOC105378933 ASMER1 ENSG00000251298
NOC3L KIF20B HTT-AS HINT2 SNX17 RNU6-205P COX6A2 MS4A4E KCNK1 IGFBP4 GNG5 MED12L DNPEP ENSG00000180867 AURKAIP1 VTRNA1-2 ENSG00000257921 CDKL4 ARHGAP23 ENSG00000197182 MTND5P23 SDHD CENPO BLNK ZNF649
RUSC2 ENSG00000253543 WDR35 HDAC4-AS1 ZNF181 ZNF33A SEC61G AC091271.1 ENSG00000228081 HNMT TIMMDC1 FPGT IL1R2 VN2R10P RPS6KA1 MED17 CFAP54 PRKN CDKN2C TFAP2A GREB1L HCFC2 HERPUD1 MAPRE2 PPM1K-DT
GMEB1 MIR4422HG RBM15 ENSG00000260018 DRAP1 CCDC107 DAP PYGL MIR3199-2 RHOBTB2-AS1 GSK3B ZNFX1 MMP3 ZNF446 PPA2 EFL1 MIR4435-2HG TRUB1 LIPC ZNF233 COMMD10 ENSG00000213904 AMIGO2 ENSG00000225803 DNASE1L3
ADAMDEC1 ENSG00000271888 TMCO1 ENSG00000230918 GPRC5B BX539320.1 OLA1 CD34 MIR4634 AP003027.1 CDK13 PRKRA WIPI2 ENSG00000264057 CYB561A3 CHID1 AF129075.2 LINC01140 SLC20A1 MIR760 GNAI1 AC103702.1 ENSG00000248161 RND3 ENSG00000274293
ENSG00000229652 E2F6 IGF2BP2 MTREX PGAM5 ELK3 ZNF8 SLC35D4 INTS10 JMY ENSG00000267986 WHSC1L2P AC064805.1 LOC101929268 TOP6BL SPSB1 ACYP1 APPBP2 MT-TE LINC02056 SLC35E2B ZSCAN20 HIGD2A TBCCD1 AP1S1
ENSG00000245385 ZFHX3-AS1 ZNF493 GNL1 ZNF385A TUBAP14 INTS8 CDK12 MPC2 snoZ196 RORA-AS1 CABP1 PKIG LMNB2 ENSG00000228322 GOLPH3 H2AX NR5A1 NBPF12 SRGAP3 MTFR2 RNU6-927P GCN1 RPL37 RMDN2
MIR6512 NSUN2 DIP2A SLC9B1 DNAAF3 CBR4 ENSG00000254456 NAA20 HBS1L ARAP1 AC012313.7 AC005154.4 BFAR AC018731.1 RNU6-268P SNORD26 SF1 CCDC171 ARFIP1 RHBDL3 ANXA2 CCDC186 UBQLN2 NUPR1 MIR1915HG
KAT14 GPN3 ENSG00000268015 EDDM13 FSAF1 NDUFV1-DT MIB1 IGHV4-4 EDEM3 GINM1 STK32A GTF2IRD1P1 MCOLN1 RNF185 WDR48 RGS20 SLC6A17 EYA4 AC007349.1 ENSG00000256742 ASAH2B SMARCD2 TRMT13 MRPL38 MIR4449
ACTB ACOX1 MMP7 MIR3925 AF111167.1 ZNF276-AS1 ENSG00000255236 PSME2P3 ZNF19 INSYN2B AP001180.2 PYCR2 ENSG00000261717 DPH1 LRRC14 CHD7 ENSG00000234663 TMEM106B ENSG00000279422 RAB21 S100A4 ATP2B1-AS1 RNF17 KIF1C UCN2
NUDT3 RHOF RANGRF CACTIN SYP ATP6V1A UBL3 U2AF1L4 LINC00467 HOXA-AS3 AC003685.1 ALYREF MIR548M ENSG00000283563 HECTD4 KIAA0586 FTSJ3 SNORD114-15 PHF14 H2AC13 ZNF230-DT ENSG00000114374 FBXW8 IL6-AS1 PALD1
ENSG00000245281 SPMIP8 ENSG00000275406 ENSG00000260669 BACH2 ZNF791 SLC17A3 DPM2 MIR3661 YWHAEP7 RUNX3 ENSG00000240759 ACTN3 ZBTB37 RNA5SP429 AC092920.1 LOC124900430 ATP6V1G2 hsa-mir-423 IDI1 ENSG00000250299 TIFA NUSAP1 VWA1 KLHL12
ENSG00000266202 ACTR3C RALGAPB RNU6-246P FABP5P3 ANGPTL6 ENSG00000274845 ENSG00000280295 NDUFV1 RAB19 HDAC6 GNPAT HIVEP1 ERRFI1 OR2B7P ENSG00000179342 UBE2V1 CRISP3 FLNC LINC00877 TTC14-DT PPP2R5C DSCR4 ALAD UGT2A3
ENSG00000229582 ENSG00000237550 ENSG00000224093 RFC2 ENSG00000258774 TYK2 ZCCHC24 DPAGT1 BRMS1 AC083843.2 RALGDS MELTF ATG12 TAF15 ALKBH8 ENSG00000256164 ENSG00000197536 TMEM131L ENSG00000254786 ENSG00000236318 AC005884.2 AIMP1P1 RBM28 TRAF1 COMMD5
CCDC175 SLC17A8 PCLAF YIPF1 ENSG00000234193 LAMP2 CXADR ACOT9 BEX5 CELSR3 KYAT3 MICB GAPDH ENSG00000213644 ENSG00000280027 GLB1L AKR1E2 RNU5E-4P LINC01353 LINC01816 NEDD4L ENSG00000248170 LRRC45 LOC124904642 DCTN4
TUBB6 MIPEPP3 MOB3A GNAI3 RNF216 ZSCAN26 DYNC1LI2 SKI RACK1 ENSG00000224260 AC113331.1 AC004771.3 ENSG00000262304 PPIL2 SNX31 PEX11B UBXN6 ENSG00000279356 NDUFS1 ORC5 AC133065.1 SOX5 PPARA FBXO25 PHF7
ENSG00000249289 ARC AP003068.1 SEC11A RPS11 FER1L4 IGSF11 C22orf23 ZFYVE26 RNF166 RNF216P1 AC002310.4 SMAD3-AS1 SEC61B CDKL5 UPP2 PDCD2P1 ORMDL2 MAB21L4 FAM222B AC121761.2 TVP23C-CDRT4 NAA80 MLEC ENSG00000251445
